Organism: Homo sapiens
Source: DISEASES (Jensen lab), experiments channel; confidence from 1 to 5

Genes annotated directly: confidence 1, TIGA (19):
CASP8, XXYLT1, SNRPA, NRG1, MIA, HLA-G, ACTMAP, HLA-A, FLACC1, CFLAR, DCBLD1, CYP2A7, EGLN2, NR1H4, CYP2A6, RAB4B, CASP10, SLC17A8, SCYL2

Genes annotated directly: confidence 2, TIGA (7):
- CD3E (CD3 epsilon subunit of T-cell receptor complex)
- IREB2 (iron responsive element binding protein 2)
- JAML (junction adhesion molecule like)
- MPZL2 (myelin protein zero like 2)
- MPZL3 (myelin protein zero like 3)
- SCN2B (sodium voltage-gated channel beta subunit 2)
- SCN4B (sodium voltage-gated channel beta subunit 4)

Further genes annotated to more specific terms (242):
ABCB1 ABHD16A ABT1 ACTR2 ACTR3B ACTRT3 ACVR1B ACVRL1 ADAMTS7 AGBL3 AHCY AIF1 AK5 ANKRD33 APOM AQP3 AQP7 ASIP ATP8B4 BAG6 BAZ1A BPTF BRCA2 BTN1A1 BTN2A1
BTN2A2 BTN3A1 BTN3A2 BTN3A3 BTNL2 C17orf58 C6orf47 CADPS2 CARMIL1 CCDC117 CD3D CD3G CDKN2A CDKN2B CHEK2 CHRM2 CHRNA3 CHRNA5 CHRNB4 CLIC1 CLPTM1L CNTNAP2 COL11A2 COPS2 CSNK2B
CTSH CYREN DCAF16 DDAH2 DDX52 DMRTA1 DNAJB4 DPP6 DTWD1 EGFR EIF2S2 FAM184B FAM227B FEZF1 FGF7 FOXP4 FRY FUBP1 GALK2 GIPC2 GNL1 GPANK1 GPNMB GPX6 GRM8
H1-2 H1-3 H1-4 H1-5 H1-6 H2AC1 H2AC11 H2AC12 H2AC15 H2AC16 H2AC17 H2AC4 H2AC6 H2AC7 H2AC8 H2BC1 H2BC10 H2BC11 H2BC12 H2BC15 H2BC17 H2BC3 H2BC4 H2BC5 H2BC6
H2BC7 H2BC8 H2BC9 H3C11 H3C12 H3C4 H3C6 H3C7 H3C8 H4C11 H4C12 H4C13 H4C3 H4C4 H4C5 H4C6 H4C7 H4C8 H4C9 HDAC9 HFE HLA-C HLA-DOA HLA-DOB HLA-DPA1
HLA-DPB1 HLA-DQA1 HLA-DQB2 HLA-DRA HMGN4 HNF1B HSCB HYKK IGF2BP3 IGFBP1 IGFBP3 KLHL7 LCORL LHX6 LRRC31 LRRC34 LRRIQ4 LST1 LTA LTB LY6G5B LY6G5C LY6G6C LY6G6D LY6G6F
MAD1L1 MALSU1 MKLN1 MORF4L1 MORN5 MPIG6B MRM2 MRRF MSH5 MTAP MUC22 MYNN N4BP2L1 N4BP2L2 NCAPG NCR3 NDUFA8 NEU1 NEXN NFKBIL1 NFX1 NKAPL NOL6 NOTCH4 NR4A1
NUP42 OR2B2 OR2B6 OR2J2 OR2W1 PDS5B PGBD1 POLR1H POM121L2 PON1 PPP1R9A PRRC2A PRSS16 PSMA4 RAD52 RALY RASGRF1 RBM18 RUNDC3B SCGN SECISBP2L SEMA3C SH3PXD2A SLC17A1 SLC17A4
SLC25A40 SLC6A18 SLC6A19 SLC6A3 SLK SPRED2 STN1 STRA8 TAMALIN TERT TMEM140 TNF TNXB TP63 TPRG1 TRIM26 TRIM27 TSBP1 TTC28 TTLL11 TWIST1 VARS2 VTI1A WDR91 WNK1
XBP1 ZAR1L ZKSCAN3 ZKSCAN4 ZKSCAN8 ZNF165 ZNF184 ZNF311 ZNF322 ZNF391 ZNF92 ZSCAN12 ZSCAN16 ZSCAN23 ZSCAN26 ZSCAN31 ZSCAN9

Term: lung non-small cell carcinoma
A lung carcinoma that is characterized as any type of epithelial lung cancer other than small cell lung carcinoma.
Identifier: DOID:3908
Synonyms: non-small cell lung cancer; nonsmall cell lung cancer; non-small-cell lung carcinomas; NSCLC
Parent terms: is a bronchus carcinoma; is a lung carcinoma
Child terms with annotated genes: lung squamous cell carcinoma (169); lung adenocarcinoma (122)
